Phenotype: increased enterocyte cell number
Species: Mus musculus
Database: Mouse Genome Informatics, Mammalian Phenotype annotations of single-gene genotypes
Description: greater than expected number of the epithelial cells that have an apical plasma membrane folded into microvilli to provide ample surface for the absorption of nutrients from the intestinal lumen
Identifier: MP:0000328
Synonyms: increased enterocyte number
Parent terms: is a abnormal enterocyte cell number

Genes whose perturbation gives this phenotype (2):
- Sav1 (salvador family WW domain containing 1): Sav1<tm1Dlim>/Sav1<tm1Dlim> PMID:18369314
- Nkx2-3 (NK2 homeobox 3): Nkx2-3<tm1Rph>/Nkx2-3<tm1Rph> PMID:10926756
